Gene set: Myotubularin-like phosphatase domain
Species: Homo sapiens
Database: Harmonizome dataset InterPro Predicted Protein Domain Annotations
Link: https://www.ebi.ac.uk/interpro/entry/IPR010569
Set type: protein domain
Association: protein-protein domain associations by sequence similarity to domain signatures
Measurement: association by computational motif search

Genes (14):
MTMR8, MTMR7, MTMR6, SBF2, MTMR1, MTMR12, MTMR11, MTMR4, MTMR10, MTM1, MTMR3, MTMR9, MTMR2, SBF1
